Organism: Xenopus laevis
Source: Gene Ontology annotations
Aspect: cellular component
Evidence codes: IEA electronic annotation; ISS sequence or structural similarity

Genes annotated directly (2):
- eif4e1b.S (eukaryotic translation initiation factor 4E family member 1B S homeolog): located in, ISS
- fam76b.S (family with sequence similarity 76 member B S homeolog): located in, ISS

Genes annotated directly: located in, IEA (135):
mecom.S alyref.L toe1.L ppp1cc.L hnrnpu.S ascc3.L rbm15b.L dazap2.L ccnl2.L pias2.S wt1.L sfpq.L cwc22.S thoc5.S snrnp70.S sf3b1.S prpf18.L thoc3.L sf3a1.L maml3.S srsf10.L znf830.S pqbp1.L ccnl2.S msl1.L
rbm11.L msl1.S pin1.L habp4.S srsf6.L cbll1.S mtrex.S smu1.L rnf34.L habp4.L pnn.L pias1.L pias3.L rnps1.L ctr9.S mtrex.L pnn.S prpf40a.S spop.L rbm8a.L cdc5l.S ctr9.L cdc5l.L srp54.L ccnl1.S
sumo1.L nxf1.S magoh.L sf3a1.S cpsf6.L ppp1ca.L setd1b.S crnkl1.S spop.S ppp1r8.S zc3h14.L hnrnpu.L prpf40b.L srsf10.S srp54.S prpf6.S nono.L nxf1.L meox2.L pias2.L psme4.L ylpm1.L tdrd3.S cdk12.S prpf40a.L
ppih.L atoh8.S srsf6.S dyrk1a.L casc3.S pin1.S setd1b.L prpf4.L ddx46.L prpf40b.S dhx36.S rbm15b.S sfpq.S maml2.L sart3.L prpf31.L wt1.S srsf1.L rbm8a.S atoh8.L srsf5a.L cdk12.L sarnp.S prpf31.S cdk13.L
patl1.L pqbp1.S sf3b1.L srsf5a.S dhx36.L inppl1a.L ccnl1.L casc3.L rnps1.S smndc1.S gtf2h2.S prpf6.L arl6ip4.L rnf34.S setd1a.S pias1.S dazap2.S toe1.S thoc7.S setd1a.L sarnp.L dyrk1a.2.L ppp1r8.L maml1.L ogg1.L
cbll1.L thoc5.L glis2.L maml2.S rchy1.L ppp1cc.S sumo1.S abitram.S dgkq.S slu7.L

Genes annotated directly: located in, ISS; IEA (14):
alkbh5.L, arglu1.S, cpsf6.S, csnk1a1.L, dyrk1a.S, fto.L, fyttd1.S, glis2.S, scnm1.L, sgo1.L, smu1.S, snrnp70.L, wtap.L, zc3h14.S

GO term: nuclear speck
A discrete extra-nucleolar subnuclear domain, 20-50 in number, in which splicing factors are seen to be localized by immunofluorescence microscopy.
Identifier: GO:0016607
Synonyms: nuclear speckle; nuclear speckles; splicing speckle
Parent terms: is a nuclear ribonucleoprotein granule
